Organism: Homo sapiens
Source: Harmonizome dataset TISSUES Text-mining Tissue Protein Expression Evidence Scores
Set type: tissue
Association: protein-tissue associations from automated text-mining of biomedical literature
Measurement: association by text-mining

Genes (62):
- PDILT (protein disulfide isomerase like, testis expressed)
- CALR3 (calreticulin 3)
- DPY30 (dpy-30 histone methyltransferase complex regulatory subunit)
- SLC25A31 (solute carrier family 25 member 31)
- BDH2 (3-hydroxybutyrate dehydrogenase 2)
- CLGN (calmegin)
- BASP1 (brain abundant membrane attached signal protein 1)
- NANOS3 (nanos C2HC-type zinc finger 3)
- DPP9 (dipeptidyl peptidase 9)
- EEF1A1P6 (eukaryotic translation elongation factor 1 alpha 1 pseudogene 6)
- NDUFAB1 (NADH:ubiquinone oxidoreductase subunit AB1)
- BAIAP2 (BAR/IMD domain containing adaptor protein 2)
- DPP8 (dipeptidyl peptidase 8)
- EEF1A1 (eukaryotic translation elongation factor 1 alpha 1)
- HVCN1 (hydrogen voltage gated channel 1)
- FXYD5 (FXYD domain containing ion transport regulator 5)
- SPAM1 (sperm adhesion molecule 1)
- MTBP (MDM2 binding protein)
- CLEC2A (C-type lectin domain family 2 member A)
- BBOX1 (gamma-butyrobetaine hydroxylase 1)
- TCN2 (transcobalamin 2)
- ASGR2 (asialoglycoprotein receptor 2)
- ASGR1 (asialoglycoprotein receptor 1)
- BCHE (butyrylcholinesterase)
- AXIN2 (axin 2)
- SOCS2 (suppressor of cytokine signaling 2)
- CLEC3A (C-type lectin domain family 3 member A)
- ZP3 (zona pellucida glycoprotein 3)
- CLEC2B (C-type lectin domain family 2 member B)
- CLEC10A (C-type lectin domain containing 10A)
- PHB2 (prohibitin 2)
- FOXL2 (forkhead box L2)
- LAX1 (lymphocyte transmembrane adaptor 1)
- MARCKS (myristoylated alanine rich protein kinase C substrate)
- PNLIP (pancreatic lipase)
- SLC6A7 (solute carrier family 6 member 7)
- FGD1 (FYVE, RhoGEF and PH domain containing 1)
- MTR (5-methyltetrahydrofolate-homocysteine methyltransferase)
- ACP3 (acid phosphatase 3)
- HMGA2 (high mobility group AT-hook 2)
- ACE (angiotensin I converting enzyme)
- CD63 (CD63 molecule)
- MSH6 (mutS homolog 6)
- MMD (monocyte to macrophage differentiation associated)
- CASR (calcium sensing receptor)
- CENPB (centromere protein B)
- MDH2 (malate dehydrogenase 2)
- MDH1 (malate dehydrogenase 1)
- GSTA3 (glutathione S-transferase alpha 3)
- GSTA4 (glutathione S-transferase alpha 4)
- GSTA2 (glutathione S-transferase alpha 2)
- CBS (cystathionine beta-synthase)
- GSTA1 (glutathione S-transferase alpha 1)
- CALM3 (calmodulin 3)
- CALM2 (calmodulin 2)
- CALM1 (calmodulin 1)
- CSN1S1 (casein alpha s1)
- H2AX (H2A.X variant histone)
- CA2 (carbonic anhydrase 2)
- MGAM (maltase-glucoamylase)
- GPX5 (glutathione peroxidase 5)
- GPX4 (glutathione peroxidase 4)

Set: antheridium
An organ in certain organisms that produces male gametes. Antheridia are found in many groups of organisms, including the bryophytes, ferns, ascomycete fungi, and some algae. (BRENDA Tissue and Enzyme Source Ontology, BTO_0003374)
